Organism: Mus musculus
Source: Gene Ontology annotations
Aspect: biological process
Evidence codes: IEA electronic annotation; IMP mutant phenotype; ISO sequence orthology

Genes annotated directly (4):
- Gimap8 (GTPase, IMAP family member 8): acts upstream of or within, IMP PMID:25329815
- Jak3 (Janus kinase 3): involved in, IMP PMID:9498750
- Lgals3 (lectin, galactose binding, soluble 3): involved in, ISO
- Prkd2 (protein kinase D2): involved in, IEA; ISO

Further genes annotated to more specific terms (42):
Ada Adam8 Arg2 Bbc3 Blm Bmp4 Casp8 Ccl5 Cd27 Cd274 Cd47 Dock8 Efna1 Fadd Gpam Hif1a Ido1 Il7r Nfkbid Pdcd7 Perp Pip Pnp Prelid1 Prkcq
Ptcra Rag1 Ripk3 Rorc Serpinb9 Siglec1 Slc46a2 St3gal1 Sval2 Tgfb2 Tnfrsf4 Tnfsf4 Trp53 Tsc22d3 Vhl Wnt5a Zc3h8

GO term: regulation of T cell apoptotic process
Any process that modulates the occurrence or rate of T cell death by apoptotic process.
Identifier: GO:0070232
Synonyms: regulation of programmed cell death of T cells by apoptosis; regulation of T lymphocyte apoptosis; regulation of T-cell apoptosis; regulation of T-lymphocyte apoptosis
Parent terms: is a regulation of lymphocyte apoptotic process
Regulates: regulates T cell apoptotic process
Child terms with annotated genes: negative regulation of T cell apoptotic process (28); positive regulation of T cell apoptotic process (15); regulation of activation-induced cell death of T cells (8); regulation of thymocyte apoptotic process (17); regulation of activated CD8-positive, alpha-beta T cell apoptotic process (3)
